Organism: Homo sapiens
Source: ChEA3 tissue library, liver
Content: genes co-expressed with the factor in samples of this tissue

Co-expressed genes (300):
CDC6 TCOF1 NUP188 YBX1 GBX2 CHAF1A DMRTA2 KIF18B RAD21 PHF19 RRP1B INCENP MGAT5B UHRF1 PSMC3IP NONO NCAPD2 MYBL2 AVPR2 GPR156 SMIM45 CIZ1 CAD QSOX2 CLSPN
CDKN2A GRIN2D CCT5 HOXC13 AE000658.25 GTSE1 HNRNPAB CDK5R2 TKT MYPN DPY19L2P5 ASF1B STIP1 LHX5 RP11-546B8.6 LARP1 KRT81 SF3A1 MCM2 PRPF8 SNRNP200 CBX2 FOXE1 RABL6 DDX23
FEN1 HOXC5 RPL8 HCN2 LAS1L DNMT1 CDC25B WBP11 TROAP TRIP13 NCOR2 FOXL2 SIX2 SLC7A5 MCIDAS SHISAL1 USP5 GCN1 CALHM3 ZMYND19 TMEM250 HASPIN IGFL1P1 ZWINT TLX3
LMNB2 NSUN2 L1CAM IRAK1 PTBP1 CDC20 HOXC9 NELFB RP11-428O23.1 PGAM5 PPM1G PFAS DHX37 TRAIP EFTUD2 BRPF1 BASP1 ADCY3 RIMS4 JPH3 EXOSC2 LRP8 CYCSP6 ARHGAP39 NACC1
CCDC77 NCAPG2 CDC45 NDOR1 MCM3 LMO1 HNRNPM TRIM28 CHAF1B KCNJ12 CDCA4 LRFN4 HCFC1 NOP2 TIMELESS POLD1 CHRM4 KIF2C GABRQ DBF4B RAD51L3-RFFL RAD54L SPINK6 PKN3 KIF4A
PLK1 RNASEH2A HROB NMNAT2 MYO10 SENP3 RAD51 CITED1 LY6K LDHB RACGAP1 POLR2A CCT7 MNX1 TONSL RECQL4 CDT1 PRRC2B SH3GL2 NPY4R2 TWNK TSSK5P RP11-666O2.4 PKM PAX4
KRT7 CDCA8 SET PRRC2A RIBC2 NUP210 EIF5A GPRIN1 DHX30 TK1 KIAA1549 E2F7 RP11-350O14.18 PRSS21 RP11-31H15.2 CHRNA9 LMNB1 CDCA5 ELF4 GEMIN4 KRT9 TEAD4 RCC2 KHSRP DYNC2I2
EIF1P4 DLX4 PLCD3 CRYBA2 DLX3 MAML1 MYO19 FBXL16 MCM6 PRR11 HOXC6 STXBP1 RFWD3 CDC25A KIF23 AC024162.2 CIT SSRP1 TEX36 NCAPH HOXC11 KIAA0319 E2F1 PODXL2 DDX54
OXCT1 TSR1 NPY4R C5orf34 CEP55 RP11-564D11.3 MCM7 CTD-2571E19.3 FLNA ESPL1 KIFC1 AC073415.2 HR PWP2 WDR4 EIF3B UCK2 ENTR1 TRAF2 FOXL2NB HUWE1 DTL BCAR3 NOC2L COL6A4P1
NUP205 MYBBP1A MPP2 AMTN ECT2 PITX1 GATA2 PRKDC CAMSAP1 FANCA ANKRD13B NUCLEOLIN RAB35 TRABD2A SART3 HDAC1 CENPO ANKRD63 MCM4 KPNB1 RSPH4A ALYREF TICRR BIRC5 PPP1R26
RP11-810P12.1 SMC1A TOR4A RUVBL1 HNRNPUL1 EIF4G1 ORC1 ENO1 EXO1 XRCC3 PRPF19 HOXC10 TPX2 ABCF2 KPNA2 RAVER1 LLNLR-271C9.1 KMT5AP1 NEK2 NDC1 FIBCD1 AKR1B1 SACK1D PIMREG SEC16A
FARSA SHCBP1 DLX1 PSMD2 FANCG ABCB9 HDGF CEACAMP11 GATAD2A TCF19 PSMD3 RFC4 UBE2S RFC5 KNSTRN CTD-2161E19.1 POLA2 RP11-718M20.5 RRP1 SKA3 GFY APEX2 DYNC1H1 RPL35 ABCF1

Transcription factor: FOXM1 (forkhead box M1)
